ZNF565 (zinc finger protein 565)
Homo sapiens, ChEA3 tissue library, lung

Content: genes co-expressed with the factor in samples of this tissue

Co-expressed genes (300):
KRT18P18, AL355480.1, ATF4P1, ATF4P2, RPL35P8, RP11-457K10.2, RP11-812I20.2, RP11-438P9.2, RP11-486G15.1, RP11-724O16.1, RP11-556O9.4, RP11-637O19.3, RP11-815I9.5, IGHV3-16, KCNV2, AC073410.1, RPS15AP16, RP11-654E17.2, RPL23AP94, RP11-305F5.2, RP11-707M1.1, SDHDP2, MTATP6P11, HIGD1AP5, RPS23P1,
RP11-629B11.4, RP11-390G14.1, GS1-388B5.4, TMEM208, TUBB7P, ZNF34, RP11-473O4.1, RPL7L1P1, LMAN2L, SLC68A2P, BTF3P9, PSMD14, PRAMEF1, CCDC138, PSMD10, RP11-342M1.7, RNF113A, SMPX, AC092664.1, NPFF, ATRAID, HMGB3P17, SH3BGR, MAP2K4P1, KBTBD4,
ATPSCKMT, CDC42P2, GPKOW, MCEE, RPL30P4, IDH3B, RP11-321A17.3, GPN1, FAM241B, ABLIM2, RTN4IP1, CROCCP4, MMADHC, AC068491.3, MRM3, RPL12P11, CDK7, FAM90A26, TMLHE, ECD, RP11-864G5.1, MRPL10, SDHB, RPP25L, TCEAL1,
MRPL53P1, RP11-254B13.4, RP11-221H10.2, KRT8P51, C1GALT1C1, EEF1B2P3, WDR12, CTD-2015H6.2, RP11-255H23.5, RPL5P11, RP11-316E14.2, YJU2, PSMA5, PFDN1, ECH1, AC006153.3, ZSCAN16, ACTR8, NGDN, MDH1, ALG8, UBBP2, DRG1, RP11-252I14.1, RMND1,
ABCA17P, CUTC, RP11-350O14.18, HSPA14, TAF9, ECI2, RPF2, RP11-603B24.1, POLR3C, MRPS12, TMEM186, SYCE2, SGF29, GGPS1, NPRL2, B3GLCT, METTL23, KRT8P30, CA5BP1, RSAD1, TXNDC9, RP11-466F5.3, PSMC4, CYP2R1, HRC,
HSPE1-MOB4, THYN1, STN1, TMEM179B, RP11-235D19.2, UQCRFS1, DTNBP1, ZNF143, ATP5MC1, ERAL1, AC010522.1, CYB561D2, WDR25, RPL35AP32, MED8, CCDC169-SOHLH2, HSPA8P19, IMP3, RP11-278C7.1, ORMDL2, LCMT1, RP11-156G14.6, PEX12, ZNF324, PIGU,
RPL23AP69, RP11-307F22.2, BZW2, UBL7, SDF2, PINX1, TTC1, EBP, RPA2, ZNF317, VPS25, UQCRFS1P1, IDH3G, UFSP2, TSG101, SMKR1, TMEM143, CUEDC2, MRPS7, THAP1, APOOP5, WDR53, CTD-2140B24.4, EMC6, RP1-15D7.1,
PREB, UMPS, COQ9, CH17-39B16.5, SAAL1, MAIP1, TCTN3, PMPCB, TYW1, ZNF830, LMO1, AC068533.7, RP11-697E2.7, RP11-1198D22.1, DERL2, EEF1A1P9, RP13-395E19.2, GORASP2, TMPPE, DPY30, RPL12P40, COIL, DDX19B, NAE1, TRAPPC4,
BCKDHA, NDUFA8, JKAMP, ATP5F1C, LIPT2, KB-1205A7.1, GSPT2, SLC25A1P5, KMT5AP1, ADPRM, SLC25A11, TRAF2, TMED1, RPL17P43, LSP1P1, KRABD4, MTCYBP19, EEF2KMT, NHP2, COMMD3, MRPS16, MAP2K5, ALG6, DGCR6L, AC084219.2,
ECSIT, COMMD3-BMI1, ABHD15, APMAP, HUS1, ARMCX5, AGTRAP, GLRX2, NR2C2AP, RSL1D1, C3orf38, DEPDC7, ATP5MC2P4, VDAC2, CIAO2A, GIP, RP11-178C3.1, RP11-175P19.2, PWP1, ALKBH2, AIFM1, POGLUT1, RARS2, SRPRB, OSTC,
GTF3A, UMAD1, SDHAF3, BRMS1, PPP2CA, FAM24B, NUDT2, TRIAP1, PRAMEF17, EMC4, FBXL15, PSMA3, PDHA1, FKBPL, GEMIN8, TMX2, MTND5P27, RP11-330L19.1, RBM34, NOP16, CHAC2, FARSA, NDUFB8, AUH, TRAPPC6A,
CACYBP, AARSD1, POLR2G, PET117, SEC23B, COMMD9, TMEM11, PSMB1, POLR1F, MRPS9, MIS12, PSMG3, PBDC1, TBCC, ABHD10, PSMD7, MCTS1, PAQR9, AL590763.16, ADA, MDH2, EEF1AKMT1, NIF3L1, SP9, OTUB1
